# positive regulation of phospholipid scramblase activity

Organism: Homo sapiens
Source: Gene Ontology annotations
Aspect: biological process
Evidence codes: IMP mutant phenotype

Any process that activates or increases the frequency, rate or extent of phospholipid scramblase activity.

Genes annotated directly (1):
- PRKCD (protein kinase C delta): involved in, IMP PMID:10770950

Identifier: GO:1900163
Synonyms: up regulation of phospholipid scramblase activity; up-regulation of phospholipid scramblase activity; upregulation of phospholipid scramblase activity
Parent terms: is a positive regulation of transporter activity
